Relations of Homo sapiens CALML4 in curated interaction databases, through Pathway Commons

CALML4 interacts with CAMK2G (IntAct/BioGRID) [PMID 32707033]; HNRNPH1 (BioGRID) [PMID 26760575].